PFOCR Pathways 2023
Organism: Homo sapiens
Source: Enrichr
Each entry lists genes read from a pathway figure of a published paper.

## PMC6323445 F3
Genes: BAD, UCP3, FGF21, FGFR1, SOD2

## PMC4810129 F2
Genes: PDLIM2, DLG1, PTEN, SCRIB, LPA

## PMC6325472 F1
Genes: GSK3B, CDK6, PIK3R1, PIK3CA, CDK4, PTEN, C2

## PMC6325590 F6
Genes: POMC, STAT3, MC4R, LEPR, ADCY3, AGRP

## PMC6325590 F8
Genes: USP8, USP38, USP43, USP54, UCHL3

## PMC6325765 F6
Genes: MAL, RPE, GLUL, CIT, CS

## PMC6326012 F1
Genes: PTH, CYP27B1, CYP24A1, CYP2R1, FGF23

## PMC4424084 F1
Genes: RNF125, MAVS, TBK1, IRF3, TRADD, TRIM25, TANK

## PMC6326983 F1
Genes: YY1, IGFBP3, JDP2, HRAS, NANOG, BMI1, KLF4, EZH2

## PMC6327716 F6
Genes: LYN, SRC, SYK, BTK, PLCG2, FYN

## PMC6328441 F4
Genes: UNK, ATF3, BAG5, BAX, TRAF2, ATF6, BID, ATF4

## PMC6328617 F2
Genes: CXCL12, MMP2, CCL5, HRAS, MMP9, CD44

## PMC6328617 F3
Genes: EGF, CXCL12, CXCR4, HGF, EGFR, CD44

## PMC6328617 F4
Genes: FAS, FTH1, HMOX1, GAB1, CD44, MDM2

## PMC6329310 F2
Genes: RAD51, SP1, RAD52, MYC, ATM, BMI1

## PMC3442575 F4
Genes: GCSH, TAL2, SHMT2, SHMT1, PGK1, FBP1, CS

## PMC6329627 F2
Genes: IL22, IL33, TSLP, IL22B, IL25, PGD

## PMC6330122 F3
Genes: INSR, GSK3B, MTOR, EGFR, IGF1R

## PMC6330281 F2
Genes: GSK3B, APC, LRP6, LRP5, SOST

## PMC6330352 F2
Genes: TLR2, MYD88, IRAK2, TRAF6, IRAK4, TLR4

## PMC6330352 F3
Genes: TLR2, IL1B, IK, IL6R, INA, TLR4, JAK2

## PMC6330595 F1
Genes: IDH1, IDH2, L2HGDH, D2HGDH, KDM6A

## PMC6330604 F1
Genes: MDC1, RAD51, MRE11, ATM, BRCA2

## PMC6331187 F8
Genes: TGFB1, SMAD3, SMAD2, SMAD4, TGFBR1, TGFBR2

## PMC2671916 F6
Genes: HSD3B7, HFE, LTB, LTA, AMPD3, DBI, PGF

## PMC6333596 F2
Genes: SOX2, SHH, SMO, SUFU, PTCH1, GLI1

## PMC6333678 F2
Genes: SRC, EGF, TAFAZZIN, MST1, CCN2, EGFR

## PMC6334777 F4
Genes: MAP2K1, ERBB3, BCL2L1, BRAF, ARAF, CCR7

## PMC5955790 F1
Genes: IL4, IL10, IL6, IL37, GHRH, CRH, TNF

## PMC6335096 F4
Genes: PEX19, PEX5, PEX7, PEX6, PEX1

## PMC6323527 F2
Genes: GCLC, SHMT2, FAS, PPARG, SLC7A11

## PMC6335683 F1
Genes: SOCS3, SMAD3, SMAD2, TG, IL6, LOX, STAT3, TNF

## PMC3729926 F6
Genes: XIAP, BCL2, BAX, FADD, BID

## PMC7677411 F3
Genes: BIN2, MAK, ICE1, BAK1, ENO2

## PMC6336830 F3
Genes: PPARA, PRDM16, UCP1, TRPM8, TRPV1, ADRB3, COMT

## PMC6337314 F2
Genes: ADAM17, SYK, ADAM10, TYROBP, TREM2, LAT

## PMC6337329 F6
Genes: ROCK1, GDF15, MMP2, ILK, RSU1, MTOR, PARVA, CDC42

## PMC6337367 F1
Genes: G6PC1, IRS1, IRS2, HMOX1, PTEN, OGT, AGRP, AGT

## PMC6383596 F2
Genes: IL22, IL21, IL22B, JAK3, TYK2, JAK1, JAK2

## PMC6338098 F2
Genes: TGFB1, SMAD3, SMAD2, SMAD4, BAD

